Organism: Homo sapiens
Source: Harmonizome dataset GWASdb SNP-Phenotype Associations
Set type: phenotype
Association: gene-phenotype associations by manual GWAS curation
Measurement: genetic association by data aggregation from genome-wide association and other genetic association studies

Genes (1327):
APOE, XKR6, CHRNA3, HYKK, ADH1B, FGFR2, ADH7, TERT, TOMM40, HELQ, SMAD7, KITLG, NAA25, MSMB, LPA, CDK10, ADH1C, ITGA6, TP63, APOM, LDLR, ALDH2, RBMS3, COL5A3, MSH5,
CWF19L1, TMEM258, CLPTM1L, IRF4, POLR1HASP, IREB2, IKZF1, ARID5B, IL33R, CHRNB4, ALG14, HNF1B, VTI1A, BARD1, HELZ2, DNAH11, FCRL5, SAXO5, PIGU, PDLIM5, CDKN2B-AS1, CASC15, TYR, OPRD1, POLR1H,
ACOXL, SP140, BAK1, HCG18, ABCF1, WHR1, CFB, HLA-DQA1, EHBP1, ABCC4, ITGA9, MTMR3, C2, TGM5, PPP1R18, LRFN2, ACTA2, JAZF1, GABBR1, LSP1, THADA, RNF39, RTEL1, PADI6, RYR2,
HCG9, TCF19, IL1RAP, BPTF, MUCL3, CTBP2, TSBP1, NR5A2, PSCA, PKHD1, EIPR1, BTNL2, EEFSEC, SLC22A3, POU2AF3, EMBP1, CHRNA5, LMTK2, HMGCR, PLA2G6, MMP14, HORMAD2, TNFRSF19, FARP2, ZFP57,
PRKD2, RHPN2, FLOT1, CEMIP, MECOM, CDH1, PHLDB1, ABCG8, TRIM31, XXYLT1, TNXB, C6orf15, RBFOX1, PSORS1C1, RNF146, LOC100129636, SLCO1B1, NOTCH4, MAP1LC3B2, EIF4E2, COL1A1, LOC100507065, OR12D3, FADS1, FCGBP,
RAD51B, FGF13, SAXO1, MT1A, FADS2, TRIM10, CEBPE, DAB1, NELL1, MTAP, ZNF230, TNRC6B, CMKLR1, NBAS, LDB2, TSPAN15, KIF16B, MYRF, PDE3A, PGBD1, ERCC2, CELSR2, FEN1, FAM13A, IFNLR1,
CACNA2D1, SEZ6L2, PIEZO2, SLC6A6, ZNRF3, ADAMTS7, STXBP5, PRRC2A, TMEM163, LINC00299, PVT1, GPANK1, STK39, SEC63, SORCS2, ZNF670, CACNA2D3, CTDSPL, UCK2, VLDLR, M6PR, PHC1, LOC100132891, VARS2, MAP2K4,
EML1, KCNJ3, KCNE4, HAPLN1, PCDH9, TLE2, CDH2, SKIC2, ASCC2, PDCD6, RGS7, UBR1, KCNN3, SLC7A14, LPP, CPEB1, DSCAM, ST6GALNAC3, LOC100507424, ZNF254, FKBP11, RARS1, CALCR, ERVV-2, SDCCAG8,
MEOX2, MALRD1, ODAD2, EGFL8, CTNNAL1, SLC51A, KCNIP4, CARMIL1, ANKS1A, GPC5, FBN1, USP10, VWDE, APBA2, GRIK1, KCNMB2, PLCB1, EYA2, LILRB4, TFDP2, APOC1, CYP4F8, ELP1, DPF3, ARHGAP35,
CLPB, PHACTR2, NCOA2, KAT2B, PRDM15, THSD7B, LAMA1, DLST, DTNB, THRB, ZFAND4, SPATA22, LINC00189, CDH8, CNTNAP2, PLGRKT, PDE1A, BCR, LRMDA, CDC123, PRR16, PYY, C8orf34, DCC, PARD3,
SMAD6, NALCN, NDUFA3, SLC35D2, HCN1, LTA4H, AKAP13, KLRG1, DELEC1, PUS10, ABCC1, ZC3HAV1, TRAPPC9, APP, KLHL32, PTPRJ, CPS1, FBLN5, FARP1, CACNA1C, C5, CACHD1, FAM178B, SH3PXD2B, OGFRL1,
MAP3K5, FRMD8, TRMT2A, IL7R, DENND11, FAM53A, GALNT10, HSP90AA6P, CEP350, RAB17, PCSK6, HSP90B1, PTPRD, MPP7, PALS1, USP34, IQSEC3, CACNB2, ITPR2, CNTN5, FRMD5, LOC339975, CSMD1, DDX39B, METTL2A,
SPINT1, SUPT3H, GPR149, CHN2, TRPM1, CPNE5, FRRS1L, ADAMTS2, BSG, DERA, MAN1B1, MAP2, MDGA2, ARFGEF1, SHLD1, GALNT1, PDZD2, AIG1, SPMIP2, EGFR, AKAP6, MAGI1, SLC26A3, SHROOM3, LOC146513,
IGF1R, MCTP1, ZMYND15, NTM, CHODL, NR2C2, ROBO2, BBOX1, CADM1, PLK3, ANGPT4, HPSE2, KCNE1, TTYH1, RNF144B, DNAH6, TBL1XR1, CASZ1, LOC100507195, ITPR1, PCDH7, LOC441601, CAMKMT, ARHGAP24, ETV1,
GARIN2, SLC13A5, STN1, PLEKHG4B, CADPS, MYH9, WDR64, SLC2A7, SLC17A1, MACROD2, LRP1B, CDK8, SRD5A2, KDM1A, TMEM106B, EEPD1, UBASH3B, ABCC6, FLT3, ALKBH6, SRD5A3, CHST11, ANKFN1, TPK1, NRXN3,
CHD9, ADAMTSL3, ELMO1, ERBB4, PXDNL, ZNF385D, CYP2C8, BMPR1B, SMAD3, ATP2A3, DOCK1, TMCO6, CYP39A1, MAP4K4, PPEF1, PRC1, EHMT2, JAML, ZC3H3, TRPC7, USH2A, CA10, CLIP3, SUSD5, SLC6A3,
COL25A1, MSC, ERLEC1, SUN5, SRGAP1, PRICKLE1, CXCL13, CDH13, SGMS1, TSHZ2, CAPN12, TCEA3, ZBTB16, EFCAB8, NOL8, MEMO1, MORF4L1, LINGO2, KIAA1671, CMKLR2, CELSR1, PCDH17, USP45, CAPSL, COL19A1,
PAX2, SHC4, SPON1, KHDRBS2, DSE, P3H2, SCARB1, LOC100506985, NAALADL2, SLX9, TOGARAM1, CREB3L2, BCL11B, LHPP, HLA-F, ALPK3, FGF12, GALNT12, NRG3, GRIN2B, RPS6KA2, AOX2P, DEUP1, SDHAF3, REXO4,
DMD, UBE2E2, PTPRO, PAQR5, GPA33, VIT, RHD, TP53BP1, TTC7A, CLCN6, GLDN, ITGAM, ADARB2, KCNIP1, JADE2, PRKG1, NIM1K, AIFM2, TOM1, SP100, SECTM1, EBF3, TMEM248, TIE1, SEMA6D,
ZBTB7C, AHSA2P, WNK1, AGBL4, MYLK, NUCB2, ZNF652, SCFD2, CLCC1, MMS19, FBXO11, CENPP, ZNF407, NREP, PRKN, LINC01621, SLC13A1, LRPPRC, UST, ULK2, EIF2B3, PPARA, GTSF1, PSD3, TENM2,
RNF168, PACRG, ATP6V0A4, SETBP1, TAF9, KCNQ1, FMN2, LOC644662, DCLK1, CETP, SOX5, LINC00540, FRMD4A, ARMC8, AGBL1, DPH6, MRPL54, SPAG16, ADGRA3, LOC285692, SGCZ, CLSTN2, TMEM255B, EIF2S1, TAFA5,
ACTN4, PELI2, FOXP1, MRPL23, CCSER1, CAMTA1, LOC283194, ZNF804B, ALDH7A1, NELFE, CFAP43, GABRB3, ARHGEF10, NEGR1, EIF3K, RYR1, DENND4B, ZNF229, HEMK2, PTPRS, HS6ST3, LBH, PTPRK, PPFIBP2, CSMD2,
ERG, PTCH2, SEZ6L, EIF3E, C6orf89, ASS1, FBLN1, ESRRG, TFEC, COL13A1, NGEF, PIP4K2A, AMPD3, IP6K2, TMEM87A, PPA2, AGPAT3, BRD1, HDAC4, PTPRM, TNIK, KCNJ4, PDZRN4, SNTG2, TMEM132D,
THTPA, SLC17A2, SFTPB, KLF12, MS4A2, NMRAL2P, GPR158, MICAL3, ACSBG1, MAGI2, SLC8A1, TBC1D22A, GALNT18, GRAMD1C, MTUS2, AHCTF1, AP1S3, PSMA4, CLASP2, LOC440600, ARHGEF3, ELF3, MACROD1, KIAA1217, LIMCH1,
GBA3, DOP1A, MLPH, GRID1, KIF13B, HCG27, DLG2, CTNNA2, GNAI1, LRRC4C, HEG1, NUDT3, PITPNM3, OSBPL5, RERG, GATAD2B, MIS18BP1, ZFPM2, CNTN4, TBC1D8, DOCK5, SLC38A4, ECM2, ASTN2, SLC39A1,
KMT2E, PLPP3, CDH23, GUCY1A2, PPARGC1A, BAZ1A, SLC9A9, SORBS3, MCHR2, MYO16, BSN, LNX1, KCNH1, DGKI, REM1, TMEM222, EFR3A, CEP128, SCHIP1, PCDH15, SORCS1, AKNAD1, SERPINB11, HS3ST4, GARIN1B,
LOC339862, UMODL1, DIS3L2, ABCC11, CADM2, PTPN13, NAV2, ABCC2, TAF1A, PRKCB, WDR72, ARK2C, FMN1, DMPK, GABRB1, MIR3135B, AADACL3, ATP8A2, CHCHD3, PLD5, NPFFR2, RNF43, ROR1, LPXN, ANKS1B,
PPME1, PCDHA9, WHRN, MRPL47, RASGRP3, ARID1A, LINC00473, ATP6V1E1, LOC728755, LUZP2, SBF2, MAD1L1, GLIS3, UBE2W, ASPA, IQCJ, KCNB1, LAMA2, ELOVL6, UBOX5, INSC, ST8SIA6, LOC145845, SCAF11, SEMA5A,
TGFB2, SLC24A3, LOXHD1, MARCHF1, PATJ, SECISBP2L, MTHFR, UTP18, PLCL2, TMEM183A, SLIT3, SPIDR, ATP2B2, MROH2A, SCLT1, RAI1, ZNF287, SEZ6, GALNT13, CDH4, MYO3B, GRM7, MTUS1, ERN2, ADGRB3,
LRBA, LINC00687, SH2D4B, PLB1, PDGFB, FAT4, RANBP1, ADARB1, SASH1, ITPR3, AIMP2, RAD21, ONECUT2, GALNTL6, CCDC174, TMEM165, NKAIN3, LYN, SCUBE1, ITGB2, CFAP61, SAMD3, FAM111B, RELN, PDZRN3,
MICOS10-NBL1, DCAF4, FAM163A, CLIC5, NUP160, SPTBN1, LRP5L, KMO, SCN3A, CSPP1, MAN2B2, PADI3, PARD3B, CFAP299, SLIT1, CD38, CTIF, FGF6, SGCD, ERC2, ENTREP2, PELP1, SNAP25, ATXN1, IRAK3,
NXPH1, OSBPL1A, ABCC5, FRMD6, LINC00578, SGK1, SNCA, SEMA3E, TOX, ARHGAP15, CLOCK, TRMT9B, SLC14A2, NFIA, ZFHX3, TG, MPEG1, KCNMA1, PRUNE2, SLC1A2, GAN, AFDN, ABCA13, LTA, PTCHD3,
PREX2, LAMA4, CMBL, XPO1, CHRM3, CALN1, IQGAP2, ABLIM1, RBM47, CAMK1D, TRIM22, DOCK2, DOCK10, CDH10, BASP1, CTNND2, PLCXD2, ANO10, ABCG1, ASIC2, LARGE1, C19orf44, TEAD1, MAP3K7CL, GPSM2,
PRMT3, ANO3, RAD23B, LOC100506023, RRN3P2, PDCL2, FREM1, TACC2, MFAP2, USP43, UPK1B, EYS, UBE2G1, CHD2, LOC100287329, PBX1, DENND1B, TTC1, HMGXB4, HDAC9, NEBL, ZNF695, CALHM5, KPNA3, APAF1,
GSG1L, IKBIP, TFPT, OSBPL3, LMNB2, HDX, ZBTB10, TACR1, SMARCB1, FXYD6, TBXAS1, KLHL31, KDM4B, DLGAP1, JARID2, TNFSF13B, MPPED1, CCDC134, STAM2, MAP3K21, STON1, LOC729506, SERPINA5, ABCA8, FOXN3,
TSPAN9, CSGALNACT1, PRPF31, TGFBR3, KIF26B, ZFYVE1, DZANK1, LMNA, LHFPL6, ABAT, SPACA1, SLC2A5, BACH2, MAPK4, SEPTIN4, CLCN3, FGF1, HNRNPM, WSCD1, EPHA6, CGNL1, CACNA1S, ARFIP1, C3, TCF3,
SMYD3, RFTN1, CALD1, ALOXE3, PTPRVP, RPS9, LCN10, CALHM4, CYP4F12, KCTD16, ITSN1, ERI1, AAA1, SAA2, IL1RAPL1, RGS6, SULF1, DACH2, CLNK, BANP, F2RL2, ADCYAP1, LSAMP, IGSF21, CARD8,
ETV6, TXNDC8, CPM, PMM1, DESI1, RSPO2, ADAMTS17, OXCT1, AHDC1, PRKCH, UFM1, IFT81, PAGR1, ATP2A2, PRDM6, MAP3K20, EIF2AK1, ATP10B, RAB32, MEI1, HSD11B1, SIGLEC15, CCDC6, SLC10A2, PLBD1,
LGMN, ADGRD1, FHIT, DEMA1, GCNT1, SCOC, CNN3, CD44, RNF217-AS1, ONECUT1, MYH14, PRRX2, TIMP2, RIMS3, SLC9C2, TSPAN11, ZNF767P, NEDD9, MMP16, VGLL4, SH3BP5, DCN, FAT3, SLC25A21, CPNE4,
AARD, CBFA2T3, BICDL1, TTC7B, LAMC3, PPFIBP1, STK10, DNAH17, SCN5A, RYR3, DCLK2, SLC34A2, PHF24, GPM6A, TARBP1, TJP2, TAS2R38, DPY19L2P2, ABL2, EPHX1, JPH3, FRMPD4, PLXDC2, CUX1, CPNE2,
PMEPA1, C1orf21, LRRC20, NKAIN2, DDX60L, LAIR2, NBEA, C1orf198, CNTNAP4, SYT17, CPPED1, ANKRD44, NDE1, CAMKK1, AAK1, HVCN1, BMP5, NOSTRIN, GALNT17, VASP, SLC25A31, SELENOO, FLVCR2, FAM114A1, SURF4,
FOXI1, PSMC6, PRKRIP1, GCSAM, MTMR4, RBFOX3, SRRM4, LOC100505938, B3GAT1-DT, ATE1, DNAJB14, SERGEF, STK17A, LOC157273, STXBP6, SYT1, LARS1, ASPH, ITLN2, IGSF11, PRPS2, SLFNL1, IL6R, EBF2, RSU1,
CTNNA3, GTF2A1L, SEC14L3, PDGFD, DYNLL2, IL1RAPL2, NFATC2, ACSM4, ZFYVE28, MYO10, GRIA3, CREB5, CCDC171, LOC400794, PTAR1, PCCA, STK32C, WWOX, SPRED1, GPR68, KSR2, ARHGAP25, RALGDS, HHAT, TRIM36,
SCMH1, PES1, ACOT2, LRP8, GOLT1B, TAFA2, PART1, MYCL, SMIM23, DDX10, MRO, MYO1F, PCNT, SPATA17, GFRA1, ADAMTS20, UROC1, TENM4, SLC38A10, SLC22A16, TTC29, DRC1, SHISA6, CORO2B, YIPF4,
EXOSC9, TRIM77, GRK5, PDE4D, PDE2A, CLRN1-AS1, TEX14, NTN1, CREG1, COL5A1, CCDC148, RBMX, BCL3, HMG20A, MGAM, GALNT5, LAMB1, SLC39A11, PHLDB2, LOC100506393, VWC2L, PAK5, SLCO3A1, SNX29, GRID2,
WNK2, PPM1E, HYAL4, MALT1, SH3GL3, PKIB, MMP11, QTGAL, HPCAL1, TAX1BP3, PRMT7, LST1, MICU3, LOC100506944, RASGRF2, ZNF2, PHACTR1, PRDX6, GRIA4, LRRC28, BCAS3, SLC45A4, MTCL1, RPS24, ZNF775,
CNOT3, CRB1, PKP1, RNF150, LDLRAD4, TPTE, CD80, LAMB4, TRDN, RGS5, CDK5RAP2, CCDC102B, NFATC3, DPYD, DPYS, CNDP1, TIMMDC1, LOC100506272, VRK3, TANC1, AGAP1, FBXW11, LINC01121, ACO2, GYS2,
AK5, RECQL, MRPS14, ANTXRL, DAPP1, PLA2G4A, PLXNA4, HSPA4L, AKAP1, STON1-GTF2A1L, CA12, MEIS2, ETS1, TAF13, RSPH4A, GRB2, BPIFA3, BAG3, TTC39B, SREBF2, AFF3, SPAM1, DNAJC18, ZFP91, CNTF,
LRP2, PANX2, LRP12, CHRDL1, SEMA3C, NSL1, MT1H, EREG, TMA16, CLN8, LOC285627, CRIM1, LMO1, SCLY, LMBR1, ATP13A2, MAST4, SPIN1, COPS9, ENPP1, CDIN1, DRD2, ZRANB2-AS1, ARHGAP22, NUMB,
TSPAN33, COL4A4, EMILIN2, HLCS, BARX2, ZNF726, RAB35, NRG1, DTNA, PDE11A, PADI4, LOC100507661, TKTL1, NEK1, SERPINB5, HNRNPH2, CACNG2, NFKBIL1, RMST, CHRNA7, RIMKLA, MYOCD, ABCA1, TNS3, SLC15A5,
MN1, INTS9, HSF5, NSMCE2, DSEL, ANK2, PFDN4, SMARCA2, ABLIM2, BOK-AS1, ZNF385B, PPP1R14C, SPPL2B, KIN, OLFML2B, CDX1, TCF7L1, PMS2, DGLUCY, AKAP7, LY86, CHDH, OSTM1-AS1, LIN28B, MGLL,
GPAT4, SBF1, B3GAT1, FGF7, ESR1, KANK2, ZMAT4, RBBP5, SVIL, RALGPS2, FGF14, CHERP, RSBN1L, FASTKD4, FAM3B, LOC643542, ITIH2, AMPH, ANK1, POLR3A, TRIM37, EYA1, VWF, INPP4B, ZNF514,
EDA, SETD7, COX17, SPATA24, NFASC, LRRC3B, CMIP, CDH9, DNHD1, GLI2, GUCY1A1, NLGN1, CTPS1, GABRB2, PAG1, DGKB, KERA, CCL25, PAPPA2, LINC02389, RAB3C, PNPLA1, CTRB1, LOC100506497, CPA6,
ITGBL1, CECR2

Set: neoplasm of the respiratory system
A tumor (abnormal growth of tissue) of the respiratory system. (Human Phenotype Ontology, HP_0100606)
Link: http://jjwanglab.org/gwasdb/gwasdb2/gwasdb2/go_trait/HP:0100606
